Organism: Mus musculus
Source: miEAA, miRTarBase mature

microRNAs (2):
mmu-miR-15a-5p mmu-miR-9-5p

microRNA set: Shroom4
